Organism: Homo sapiens
Source: miEAA, NPInter precursor

microRNAs (1):
- hsa-mir-6766

microRNA set: NONHSAG052969
